CMP-N-acetylneuraminate transmembrane transport
Caenorhabditis elegans, Gene Ontology annotations

The directed movement of CMP-N-acetylneuraminate into, out of or within a cell, or between cells, by means of some agent such as a transporter or pore.

Identifier: GO:0015782
Parent terms: is a pyrimidine nucleotide-sugar transmembrane transport
Aspect: biological process
Evidence codes: IBA biological aspect of ancestor

Genes annotated directly (1):
- ugtp-1 (UDP-galactose translocator 1): involved in, IBA
